Gene list: TG(18:0/20:3(5Z,8Z,11Z)/20:5(5Z,8Z,11Z,14Z,17Z))
Species: Homo sapiens
Database: Harmonizome dataset HMDB Metabolites of Enzymes
Link: http://www.hmdb.ca/metabolites/HMDB45015
Set type: metabolite
Association: protein-metabolite associations by manual literature curation
Measurement: association by literature curation

Genes (34):
APOA1 APOA4 APOA5 APOB APOC3 APOE CD36 CEL CES1 CETP CPT1A CPT1B CPT2 DGAT1 DGAT2 LIPA LIPC LIPE LIPF LIPG LPL MGLL MOGAT1 MOGAT2 MOGAT3
MTTP P4HB PLB1 PNLIP PNLIPRP1 PNLIPRP2 PNPLA3 PNPLA4 SLC27A1
